KCNIP3 (Homo sapiens): relations recorded in MSigDB transcription factor motif sets

KCNIP3 has its expression controlled by DBP; FOXA1; IRF1; MYOD1; MYOG; REPIN1; STAT1; STAT2; TCF3.